# ABplapappppp

Organism: Caenorhabditis elegans
Source: WormBase anatomy annotations

embryonic cell

Genes expressed here (4):
- elt-6 (Transcription factor elt-6): WBPaper00004833
- egl-18 (Putative transcription factor egl-18): WBPaper00004833
- ten-1 (EGF-like domain-containing protein;Teneurin-1;Tox-GHH domain-containing protein): WBPaper00025239
- hcp-3 (Histone H3-like centromeric protein hcp-3): uncertain, WBPaper00005281

Identifier: WBbt:0006615
Parent terms: is a apoptotic cell; is a embryonic cell
